Gene set: regulatory region nucleic acid binding
Species: Homo sapiens
Database: Harmonizome dataset GO Molecular Function Annotations 2015
Description: Interacting selectively and non-covalently with a nucleic acid region that regulates a nucleic acid-based process. Such processes include transcription, DNA replication, and DNA repair. (Gene Ontology, GO_0001067)
Link: http://amigo.geneontology.org/amigo/term/GO:0001067
Set type: molecular function

Genes (592):
PER1, PAX4, HDAC4, TGIF1, RBMX, TAF9, HDAC1, CGGBP1, XRN2, WNT11, HOXA7, NR1H2, TCF7L1, XBP1, FLI1, TBX18, RUVBL2, POU1F1, DMRTA2, SMARCB1, NFATC2, IRF3, MTERF3, ZNF639, TP73,
NR3C1, ATF4, MTOR, FOXN4, YBX1, ETV4, ARID4B, NFAT5, YAP1, NKX2-1, NR1H3, NFKB1, TFE3, CEBPZ, HOXD8, NFXL1, CREB3L2, NOBOX, MYOCD, SOX10, MSX2, NLRC5, ZNF513, ARID5B, ZNF431,
MSX1, NFX1, SP1, MEIS1, JUNB, ELK3, FOXC1, TRIM24, MYB, RARB, HAND1, DLX5, ZNF174, GABPB2, MTA1, NRIP1, GRHL1, NR1I2, IRF5, BATF3, RB1, MRTFA, ZNF277, EHF, PAX2,
FOXJ1, NANOG, NEUROG3, ETS2, TP53, ETV2, LMO4, ARID5A, ACTB, ZKSCAN3, NRL, NR2F6, NFIC, PRDM5, NKX2-2, SOX12, AIRE, ASCL1, ALX1, TAF1, DBP, NR1H4, TFAP2C, EOMES, RFX3,
SRF, SMAD6, HNRNPU, NFATC3, RFX7, RFX8, IFI16, KLF1, ATF6, TBX19, GZF1, GATA2, ONECUT2, NR1D1, FOXP2, TCF12, SMARCC1, FOXK2, PTF1A, SMARCE1, SMAD4, CBX4, KLF10, EGR2, BCL6,
GABPA, TFAP4, TCF3, MYBL1, TAF5, GLI3, NKX3-2, ARID3B, FOXF2, NACC2, TBXT, HMGA2, OTX2, WT1, PBX1, CC2D1A, CEBPE, MZF1, HOXB3, HOXA5, ZSCAN21, DDIT3, TAF7, CREB3L4, RXRA,
REL, MEIS2, SOX7, SOX5, TAF7L, BCOR, NKX2-5, H2AZ1, PARK7, MAF1, RELB, CIART, DPF2, ZNF281, NPAS4, OVOL1, SMAD3, RFX5, TP63, NFIA, ASCL2, CALCOCO1, DMRT2, IRF4, ARRB1,
STAT6, ATF2, ZBTB14, SMARCC2, E2F1, SAFB, HNRNPK, E2F3, BHLHE41, GATAD2B, AEBP2, EAF2, ACTL6A, ZNF536, PHB1, USP3, CARM1, NR4A2, MACROH2A2, SKIL, CTNNB1, EP300, ZNF750, MUC1, BARX2,
ELK4, CDX1, KLF12, ESRRB, FOS, WNT1, HHEX, SOX17, DHX36, NEUROD6, RBBP5, ETV7, SMARCA2, RFX2, PAX5, SMAD1, RXRG, GATA6, HES1, PITX3, HNRNPL, SOX9, RFX6, TAF1B, MXD1,
KDM1A, EGR1, IRF6, MEF2C, NEUROD2, PPARA, MYBL2, FOXH1, JUN, SUV39H1, SNCA, CREB3L1, GCM1, CDK9, PAX8, MAFK, RCOR1, CDK5RAP2, HMGB2, PDX1, MED1, STAT5A, FOXF1, HDAC6, TBX3,
MAZ, PAXBP1, SIX1, MYBBP1A, E2F7, ELL3, KLF5, GATA3, SMAD7, MYT1, GSX1, SPI1, TBX20, CEBPA, SOX3, RELA, THRAP3, FOXK1, HDAC2, PROX1, BCL11B, CCNT1, SETX, BAHD1, MNT,
BASP1, TBL1X, NKX3-1, MTA2, GCFC2, IRF7, KDM6A, TOP1, PPARG, CDX4, ERBB4, HNF1B, TFAP2A, MEF2D, MKX, SCX, FOXJ2, ATF3, NONO, TFAP2B, MLXIPL, PRDM1, BHLHE40, RFX4, SOX18,
PHOX2B, ATXN3L, HAND2, GADD45A, SOX8, BRD7, NFYA, ETV1, ZGPAT, CHD4, KLF15, KMT2D, ZNF335, NPAS2, TCF21, SIN3A, GLIS2, ASH2L, TAL1, KLF4, SOX1, CRY2, NFE2L3, CITED1, RBPJ,
ZNF746, FOSL2, SMARCD2, PRDX5, HOXC11, ARNT, SMAD5, NR1D2, ONECUT3, EZH2, E2F8, YBX3, MACROH2A1, ZBTB16, ELF3, HSF2, MIXL1, FOXI1, ELF1, KMT2A, MYF6, POU4F1, TIPARP, ARX, ELF5,
CHD2, TXK, KLF11, EN1, HEYL, ZEB1, ZBTB4, MEOX1, WBP2, E4F1, ZNF350, RAX, FOXA2, DMRT1, BMAL1, BCL11A, NFATC1, TFAP2D, ARID4A, MITF, KLF17, ATF1, MSC, CLOCK, MEOX2,
NHLH1, MEF2A, DMRTC2, NEUROG1, SMYD3, SREBF2, OTX1, E2F4, SOX6, ESR1, DDN, CREB1, AR, NR5A2, UHRF1, MTERF2, DMRTB1, TBX15, ATF6B, NOTCH1, NR2F1, MYOG, AGO2, TAF2, RORA,
TCF7L2, REST, RUNX2, IRF8, E2F2, MED12, SMARCA4, ARHGAP35, MYC, SNAI1, POU4F2, NFKB2, IRF2, GABPB1, BMAL2, PCGF6, GATA5, ZNF219, MESP1, TCF7, SFPQ, DMRT3, USF2, RBBP4, HDAC5,
FOXD1, CREB3L3, CTCFL, NFYB, IRF9, ARID3A, NFE2L2, PLAG1, BACH1, INSM1, ISL1, DLX4, ELF4, CEBPD, GLI2, TWIST1, AEBP1, SOX2, TCF4, GRHL2, NFYC, MTF1, HOXA13, AGO1, BRCA1,
RNF10, POU2F3, PRMT5, STAT1, RARA, NKX6-1, HOXD9, STAT3, JUND, FOXA1, RFX1, CUX2, HOXB5, CRX, ZNF516, GATA4, DMRTA1, CDX2, ATMIN, MBD3, RUNX3, PITX2, HNF1A, MLX, TFAP2E,
TNRC18, PAX6, PER2, TFAM, NFIL3, YY1, RUNX1, ATOH1, PLAGL1, TBX2, PURA, TFEB, FOSL1, TBL1XR1, ZIC3, CIITA, FOXO3, FOXM1, SOX11, CEBPB, FOXD3, CRY1, NKX2-8, ESX1, MYOD1,
ZNF148, CREM, GLMP, KDM3A, FOXC2, XRCC5, STAT5B, FOXP3, TBX5, GLI1, SUV39H2, HNRNPC, PGR, ZNF395, GLIS1, TNF, HINFP, CREB3, LDB1, MBD2, MYF5, ETV5, SOX4, WNT5A, ZNF217,
ESRRG, FEZF2, RPTOR, NFIB, SMAD2, ATF5, SP3, GATA1, GFI1, NFE2L1, NCOA1, IRF1, GLIS3, RARG, NRF1, MEN1, ESR2, LMO2, POU4F3, TBR1, NCOR1, BHLHA15, MYPOP, FEZF1, RREB1,
PITX1, SREBF1, LEF1, VDR, NR1I3, CUX1, PAX9, SIX3, HSF1, ELK1, HOXA10, SIRT1, TBP, AHR, TBX21, PSPC1, THRA, XRCC6, CREBBP, BACH2, FOXP4, FOXA3, TOX3, CC2D1B, ESRRA,
NR6A1, ETV6, GTF2B, NFATC4, PHOX2A, NEUROD1, AKNA, HNF4A, CARF, LONP1, SATB1, CTCF, FUBP3, NEUROG2, RXRB, RBPJL, RAI1
